Organism: Homo sapiens
Source: Gene Ontology annotations
Aspect: molecular function
Evidence codes: IBA biological aspect of ancestor; IDA direct assay

Genes annotated directly (1):
- FCER1A: enables, IDA PMID:8114916; IDA PMID:8551243; IBA

GO term: high-affinity IgE receptor activity
Combining with high affinity with an immunoglobulin of the IgE isotype via the Fc region, and transmitting the signal from one side of the membrane to the other to initiate a change in cell activity.
Identifier: GO:0019768
Synonyms: high affinity IgE receptor activity
Parent terms: is a IgE receptor activity
